Disease: X-linked intellectual disability, Sutherland-Haan type
Species: Homo sapiens
Database: Orphanet rare diseases and associated genes
Identifier: ORPHA:93950
Parent terms: is a Renpenning syndrome

Associated genes (1):
- PQBP1 (polyglutamine binding protein 1): disease-causing germline mutation(s)
